protein kinase A regulatory subunit binding
Mus musculus, Gene Ontology annotations

Binding to one or both of the regulatory subunits of protein kinase A.

Identifier: GO:0034237
Synonyms: PKA regulatory subunit binding
Parent terms: is a protein kinase A binding
Aspect: molecular function
Evidence codes: IBA biological aspect of ancestor; IDA direct assay; IEA electronic annotation; IPI physical interaction; ISO sequence orthology; ISS sequence or structural similarity

Genes annotated directly (11):
- Akap1 (A kinase anchor protein 1): enables, IBA; ISO
- Akap19 (A-kinase anchoring protein 19): enables, IEA
- Akap8 (A kinase anchor protein 8): enables, IBA; ISO; IEA
- Arfgef1 (ARF guanine nucleotide exchange factor 1): enables, ISS; IEA; ISO
- Akap11 (A kinase anchor protein 11): enables, IPI with Prkar1a PMID:21502359; ISO
- Prkaca (protein kinase, cAMP dependent, catalytic, alpha): enables, IPI with UniProtKB:P00514 PMID:15692043; IPI with Prkar1a (has input Prkar1a) PMID:30026308; IEA; ISO
- Arfgef2 (ARF guanine nucleotide exchange factor 2): enables, ISS; IEA; ISO
- Spatc1l (spermatogenesis and centriole associated 1 like): enables, IPI with Prkar1a (has input Prkar1a) PMID:30026308; IBA
- Akap7 (A kinase anchor protein 7): enables, IDA PMID:12804576; IBA; ISO; IEA
- Akap9 (A kinase anchor protein 9): enables, IBA; ISO; ISO PMID:21502359
- Akap5 (A kinase anchor protein 5): enables, IBA; ISO; ISO PMID:21502359

Genes annotated directly: enables, IEA; ISO (4):
Ryr2, Gskip, Kcnq1, Ezr

Genes annotated directly: enables, IBA (5):
Wasf3, Akap8l, Wasf1, Prrc1, Wasf2

Genes annotated directly: enables, ISO (4):
Akap6, Pja2, Acbd3, Akap14
